Organism: Schizosaccharomyces pombe
Source: PomBase single-locus phenotype annotations

Genes whose perturbation gives this phenotype (1):
- pap1 (DNA-binding transcription factor, oxidative stress-responsive Pap1/Caf3): pap1delta (deletion, cell growth assay) PMID:24118096

Phenotype: sensitive to sodium hypochlorite
A phenotype observed in the vegetative growth phase of the life cycle in which cells show increased sensitivity to sodium hypochlorite. Cells stop growing (and may die) at a concentration of sodium hypochlorite that allows wild type cells to grow.
Identifier: FYPO:0003276
Synonyms: hypersensitive to sodium hypochlorite; sensitive to NaOCl; sensitive to sodium hypochlorite during vegetative growth
Parent terms: is a increased sensitivity to chemical during vegetative growth
